# PMC9240038-41467 2022 31337 MOESM5 ESM.xlsx-Sheet1-CTCF CTCF

Organism: Homo sapiens
Source: Enrichr library Rummagene transcription factors
Set type: gene sets mined from supplementary tables of open-access papers
Resource: https://rummagene.com/

Genes (892):
ADNP, AEBP1, AEBP2, AHR, AHRR, AIRE, AKAP8, AKAP8L, AKNA, ALX1, ALX4, ARID2, ARID3B, ARID3C, ARID5B, ARNT2, ASCL1, ASCL2, ASCL3, ASCL4, ATF1, ATF4, ATF5, ATF6B, ATF7,
ATMIN, ATOH7, BACH1, BACH2, BARHL1, BARX1, BARX2, BATF, BATF2, BAZ2A, BCL11B, BCL6B, BHLHA15, BHLHA9, BHLHE22, BHLHE41, BMAL1, BMAL2, BNC1, BNC2, BORCS8-MEF2B, BPTF, BRF2, BSX, CAMTA2,
CBX2, CCDC169-SOHLH2, CDC5L, CDX1, CDX2, CEBPA, CEBPB, CEBPD, CEBPE, CEBPG, CENPB, CENPT, CHAMP1, CHCHD3, CPEB1, CREB3, CREB3L1, CREB3L2, CREB3L3, CREB5, CREBL2, CREBZF, CREM, CSRNP2, CTCFL,
CUX1, CUX2, CXXC1, CXXC5, DACH1, DBP, DBX1, DBX2, DDIT3, DEAF1, DLX3, DLX4, DLX5, DLX6, DMRT1, DMRT2, DMRT3, DMRTA1, DMTF1, DNTTIP1, DOT1L, DPF1, DPF3, DRAP1, DRGX,
DZIP1, E2F1, E2F3, E2F4, E2F5, E2F7, E2F8, E4F1, EBF1, EBF2, EBF3, EBF4, EEA1, EGR1, EGR2, EGR3, EHF, ELF1, ELF5, ELK3, EMX2, EN2, ERG, ESR1, ESR2,
ESRRA, ESRRB, ETS1, ETS2, ETV1, ETV4, ETV6, EVX1, FAM170A, FBXL19, FERD3L, FEZF1, FIZ1, FLI1, FLYWCH1, FOS, FOSB, FOSL1, FOXA1, FOXA2, FOXB1, FOXB2, FOXC1, FOXC2, FOXD1,
FOXD4, FOXD4L1, FOXD4L3, FOXD4L4, FOXD4L5, FOXD4L6, FOXE1, FOXF1, FOXF2, FOXG1, FOXH1, FOXI1, FOXI2, FOXJ1, FOXJ2, FOXK1, FOXL1, FOXM1, FOXN1, FOXN3, FOXN4, FOXO1, FOXO3, FOXP2, FOXP4,
FOXQ1, FOXR1, FOXS1, GATA3, GATA4, GATA5, GATA6, GBX1, GCM1, GCM2, GFI1B, GLI1, GLI3, GLIS2, GLIS3, GLYR1, GPBP1, GRHL2, GSC, GSC2, GSX1, GTF2I, GTF2IRD1, GTF2IRD2, GTF2IRD2B,
GTF3A, GZF1, HAND1, HBP1, HES7, HEY1, HEY2, HHEX, HIC1, HIC2, HIF1A, HIF3A, HINFP, HIVEP1, HIVEP2, HLF, HMBOX1, HMG20A, HMGA1, HMGA2, HMGN3, HMX2, HMX3, HNF1A, HNF1B,
HNF4A, HNF4G, HOMEZ, HOXA1, HOXA10, HOXA11, HOXA13, HOXA2, HOXA3, HOXA4, HOXA5, HOXA6, HOXA7, HOXA9, HOXB1, HOXB13, HOXB2, HOXB3, HOXB4, HOXB5, HOXB6, HOXB7, HOXB8, HOXB9, HOXC10,
HOXC11, HOXC12, HOXC13, HOXC4, HOXC5, HOXC6, HOXC8, HOXC9, HSF1, HSF2, HSF4, HSF5, IKZF1, IKZF3, IKZF4, IKZF5, INSM1, INSM2, IRF1, IRF4, IRF5, IRF7, IRF8, IRF9, IRX1,
IRX2, IRX3, IRX4, IRX5, IRX6, ISL1, ISL2, ISX, JAZF1, JDP2, JRK, JUNB, JUND, KAT7, KDM2A, KDM2B, KIN, KLF1, KLF10, KLF12, KLF13, KLF14, KLF16, KLF2, KLF4,
KLF5, KLF6, KMT2A, L3MBTL1, L3MBTL3, L3MBTL4, LBX1, LCOR, LHX1, LHX2, LHX3, LHX5, LHX6, LIN28B, LMX1B, LYL1, MAF, MAFA, MAFB, MAFF, MAFK, MAX, MAZ, MBD1, MBD2,
MBD6, MBNL2, MEF2A, MEF2B, MEF2C, MEIS2, MEOX1, MEOX2, MESP1, MESP2, MGA, MKX, MLX, MLXIP, MLXIPL, MNT, MNX1, MSANTD3, MSANTD4, MSC, MSX2, MTERF1, MTERF2, MTERF3, MTHFS,
MXD3, MXI1, MYB, MYBL1, MYBL2, MYF5, MYF6, MYOD1, MYRF, MYRFL, MZF1, NACC2, NAIF1, NANOG, NANOGP1, NANOGP8, NCOA2, NCOA3, NEUROD2, NEUROD4, NEUROD6, NEUROG1, NEUROG3, NFAT5, NFATC3,
NFATC4, NFE2, NFE2L1, NFE2L3, NFIB, NFIL3, NFKB2, NFX1, NFYA, NFYB, NKX1-2, NKX2-1, NKX2-2, NKX2-3, NKX2-4, NKX2-5, NKX2-6, NKX2-8, NKX3-1, NKX6-2, NKX6-3, NME1-NME2, NME2, NME2P1, NOBOX,
NPAS1, NPAS3, NPAS4, NR1D1, NR1H3, NR1H4, NR2C1, NR2E1, NR2E3, NR2F1, NR2F2, NR3C1, NR4A1, NR4A3, NR5A1, NR6A1, NRF1, NRL, OLIG1, OLIG2, OLIG3, ONECUT1, ONECUT2, OSR2, OTP,
OTX2, OVOL1, OVOL2, OVOL3, PA2G4, PATZ1, PAX1, PAX2, PAX4, PAX5, PAX6, PAX9, PBX2, PBX3, PCGF2, PCGF6, PDX1, PEG3, PGR, PHF1, PHF19, PHF20, PHF21A, PHOX2A, PIN1,
PITX1, PITX3, PKNOX2, PLAG1, PLAGL1, PLAGL2, POU2AF1, POU2F3, POU3F2, POU4F1, POU4F3, POU5F1, POU5F1B, POU5F2, POU6F1, POU6F2, PPARA, PPARD, PRDM1, PRDM10, PRDM12, PRDM13, PRDM14, PRDM15, PRDM4,
PRDM6, PRDM7, PRDM9, PRMT3, PROP1, PROX2, PRR12, PRRX2, PTF1A, PURA, PURB, PURG, RAD21, RAG1, RARA, RARG, RAX, RBAK, RBCK1, RBPJL, RELA, REPIN1, REXO4, RFX2, RFX3,
RFX4, RFX6, RFX7, RORA, RORB, RREB1, RUNX1, RUNX2, RXRA, RXRB, SALL1, SALL2, SALL4, SCML4, SCRT1, SCRT2, SCX, SEBOX, SETBP1, SETDB2, SGSM2, SIM1, SIM2, SIX1, SIX4,
SIX6, SKOR1, SKOR2, SMAD3, SMAD4, SMAD5, SMAD9, SMC3, SNAI1, SNAI2, SNAI3, SNAPC4, SNAPC5, SOHLH1, SOHLH2, SON, SOX1, SOX10, SOX12, SOX15, SOX17, SOX2, SOX21, SOX30, SOX4,
SOX5, SOX6, SOX7, SOX8, SOX9, SP1, SP2, SP4, SP6, SP7, SP8, SPDEF, SPI1, SPIC, SPZ1, SRCAP, SREBF1, SREBF2, SRF, ST18, STAT2, STAT3, STAT5A, STAT5B, STAT6,
TAL2, TBP, TBPL1, TBPL2, TBX1, TBX10, TBX18, TBX2, TBX20, TBX21, TBX3, TBX4, TBX5, TBX6, TBXT, TCF12, TCF15, TCF21, TCF24, TCF3, TCF4, TCF7, TCF7L2, TCFL5, TEAD1,
TEAD3, TEAD4, TEF, TERB1, TERF1, TERF2, TET1, TFAP2A, TFAP2B, TFAP2C, TFAP2D, TFAP4, TFCP2, TFDP1, TFDP3, TFEB, TFEC, TGIF1, TGIF2, THAP1, THAP11, THAP12, THAP2, THAP7, THRA,
THYN1, TIGD3, TIGD5, TLX1, TLX3, TOPORS, TP53, TRAFD1, TRERF1, TRPS1, TSC22D1, TSHZ1, TSHZ2, TSHZ3, TTF1, TWIST1, UNCX, USF2, VAX1, VDR, VEZF1, VSX1, VSX2, WIZ, WT1,
XBP1, XPA, YBX2, YBX3, YY1, ZBED3, ZBED4, ZBED5, ZBTB1, ZBTB10, ZBTB12, ZBTB14, ZBTB16, ZBTB2, ZBTB21, ZBTB22, ZBTB24, ZBTB25, ZBTB26, ZBTB3, ZBTB32, ZBTB34, ZBTB35, ZBTB39, ZBTB4,
ZBTB42, ZBTB43, ZBTB44, ZBTB45, ZBTB5, ZBTB6, ZBTB7A, ZBTB7C, ZBTB9, ZEB1, ZFAT, ZFHX2, ZFHX3, ZFHX4, ZFP1, ZFP14, ZFP2, ZFP28, ZFP3, ZFP30, ZFP37, ZFP41, ZFP57, ZFP64, ZFP82,
ZFP90, ZFP91, ZFPM1, ZFPM2, ZFTA, ZHX1, ZHX2, ZHX3, ZIC2, ZIC5, ZIK1, ZKSCAN1, ZKSCAN2, ZKSCAN3, ZKSCAN4, ZKSCAN5, ZKSCAN8, ZMAT4, ZNF107, ZNF112, ZNF117, ZNF12, ZNF124, ZNF136, ZNF143,
ZNF146, ZNF169, ZNF174, ZNF18, ZNF180, ZNF184, ZNF189, ZNF202, ZNF205, ZNF207, ZNF208, ZNF212, ZNF213, ZNF217, ZNF219, ZNF22, ZNF221, ZNF23, ZNF235, ZNF236, ZNF239, ZNF24, ZNF248, ZNF25, ZNF250,
ZNF251, ZNF260, ZNF263, ZNF266, ZNF267, ZNF268, ZNF274, ZNF276, ZNF277, ZNF280B, ZNF280D, ZNF282, ZNF284, ZNF286A, ZNF286B, ZNF287, ZNF292, ZNF296, ZNF3, ZNF316, ZNF317, ZNF318, ZNF319, ZNF32, ZNF322,
ZNF324, ZNF324B, ZNF329, ZNF334, ZNF335, ZNF341, ZNF346, ZNF354A, ZNF354B, ZNF354C, ZNF365, ZNF366, ZNF367, ZNF384, ZNF385A, ZNF385C, ZNF394, ZNF395, ZNF397, ZNF398, ZNF407, ZNF408, ZNF410, ZNF418, ZNF423,
ZNF431, ZNF438, ZNF451, ZNF454, ZNF462, ZNF467, ZNF474, ZNF48, ZNF483, ZNF484, ZNF486, ZNF488, ZNF490, ZNF503, ZNF506, ZNF511, ZNF516, ZNF518A, ZNF521, ZNF524, ZNF532, ZNF561, ZNF562, ZNF592, ZNF595,
ZNF597, ZNF598, ZNF605, ZNF608, ZNF609, ZNF618, ZNF623, ZNF629, ZNF641, ZNF646, ZNF652, ZNF655, ZNF664, ZNF668, ZNF670, ZNF679, ZNF688, ZNF689, ZNF696, ZNF7, ZNF703, ZNF704, ZNF706, ZNF707, ZNF708,
ZNF710, ZNF716, ZNF718, ZNF722, ZNF726, ZNF728, ZNF729, ZNF732, ZNF735, ZNF740, ZNF746, ZNF76, ZNF764, ZNF768, ZNF770, ZNF771, ZNF775, ZNF777, ZNF786, ZNF800, ZNF804B, ZNF821, ZNF830, ZNF831, ZNF836,
ZNF841, ZNF853, ZNF878, ZNF879, ZNF880, ZNF90, ZNF91, ZNF99, ZSCAN10, ZSCAN12, ZSCAN2, ZSCAN21, ZSCAN25, ZSCAN26, ZSCAN29, ZSCAN30, ZUP1

Study: PMC9240038
